Gastrointestinal Hemorrhage
Homo sapiens, Harmonizome dataset CTD Gene-Disease Associations

Hemorrhage affecting the gastrointestinal tract. (Human Phenotype Ontology, HP_0002239)

Link: http://ctdbase.org/detail.go?type=disease&acc=MESH:D006471
Set type: disease
Association: gene-disease associations by manual literature curation
Measurement: association by literature curation

Genes (383):
LTF, AVP, CSF2, CYP2C9, TNF, IL10, IL6, MPO, IL1B, PTGS2, CASP3, ICAM1, CAT, VEGFA, CCL2, IFNG, SLC22A2, CYP3A4, FOS, PARP1, PCNA, NFKB1, FAS, SLC22A1, MAPK1,
SELL, AGT, BAX, SLC22A7, PTGS1, RELA, MAPK3, CASP8, TGFB1, CASP9, IL1A, NOS2, CXCL8, DDIT3, ABCB1, SLC22A8, EGFR, CCL3, BCL2, CALCA, CYP1A2, HMOX1, CDKN1A, STAT3, FASLG,
KLF4, TIMP1, HPGD, UGT1A6, IL4, MMP9, SLC22A6, VCAM1, TP53, UGT1A1, EGR1, IL2, ABCC1, GSTP1, CYP1A1, CCND1, IL18, CX3CL1, CXCL2, BAK1, SLC22A5, F3, CDKN1B, ALB, NR3C1,
HSPA1A, UGT1A8, CYP1B1, RB1, EGF, NR1I3, CTSL, CDK2, SERPINE1, IL12B, MYC, MAPK14, PLA2G4A, SOD2, GSTT1, RAC1, PECAM1, PPARA, CTNNB1, GDF15, CXCL1, GZMA, CAPN2, MAP2K2, CYP2C19,
APOE, CFLAR, NPPA, FGF2, MMP2, CEBPB, EDNRB, AKT1, GADD45A, EIF4EBP1, PPARG, ABCG2, CDK4, ABCC2, UGT1A10, PLIN2, TIMP2, LAT, CTSD, BMP2K, BCL2L1, TNFRSF10B, JUN, CBR1, ABCB11,
SLC14A2, ABCC4, NR1I2, REN, ABHD1, HSPD1, SLC3A2, GPX1, TNFRSF1A, SELP, CALR, BNIP3, GSK3B, HSPA8, CASP6, CCN2, TIMP3, NOS3, SPP1, LTA, THBS1, ADRB1, ABCC3, ADM, RGS4,
CD74, CASP7, NQO1, STAT1, GAST, VIM, NFKBIA, TFRC, CD151, CRH, IRS1, KRT8, ADAMTS1, CCND3, UGT1A9, TUBA1A, PPARGC1A, UBE2B, SLC22A9, ODC1, PPP1R15A, DUSP1, GPX3, FOSL2, NPY,
PPAT, HSPA5, CCNB1, COL1A1, PPBP, CYP2B6, ALPL, TNFSF10, PKNOX2, GJB1, NUPR1, PSAT1, NPM1, CYCS, CCNE1, LCN2, ARHGDIB, ACO2, STAT5B, PRL, UGT1A3, HSF1, DPYSL2, TEX261, ENC1,
MMP3, CREM, CASP1, IL13, MSMO1, IGF1, F2, GCSH, F2R, POMC, TK1, PDIA3, ABCA1, PTPRC, CYP2C8, FDFT1, GAMT, BMAL1, LEP, SPARC, MIF, MAP2K1, NGF, MUCL1, CYP2C18,
RAD17, RPS6, MMP1, BIRC5, MAPK8, PF4, ATF5, H2AX, ARG1, SLCO2B1, CA2, PRKCB, APAF1, TCF7, CYBB, ZWINT, FAAH, TGFA, CHUK, PPP3CA, SCD, EVL, ALDH1A1, ASNS, RRM2,
CD81, SOD1, SLC22A11, CCN4, CPN1, ABCC6, CDH1, DES, LPL, FBP1, COL3A1, HSPB1, ITGA2B, CXCL10, APP, MAOA, UCP1, KLF5, GCLC, ADRB3, ACTA2, SNCA, BID, MMP13, PCK1,
CDC25A, SLC20A1, GATA3, IL17A, TRIB3, CYP2E1, SPTLC2, TAFA5, PER2, AGTR1, GRN, PKLR, ATF4, LTBR, CYP2D6, CDC42, GUSB, EDN1, SLC22A3, NPR1, CSF2RB, CD14, ALDH3A1, CD44, FN1,
CXCL9, FST, MCM5, ENTPD3, RPS6KB1, VLDLR, ASL, UNG, HSP90AA1, CXCL5, GRIN3B, ALDH2, NET1, FBLN5, EHHADH, IL18BP, HNF4A, NUDT21, SLC5A3, ELOVL6, HMGB2, BTG1, CAD, SHMT2, HIGD1A,
ALOX5, PC, CITED2, DNAJB9, ITPR1, IGFBP3, ADRB2, RAMP2, GDA, DPYD, SLCO2A1, DCXR, HPSE, LAMC1, ACADM, GGT1, EIF2S1, ENPP1, EIF4A1, IRF9, DNAJB1, INHBA, CSRP3, SMC4, SRC,
MMP14, PRLR, PSMC2, TAGLN, GNAS, CRP, PTGIS, ABCB4, IDH3A, SULT2A1, SLC2A2, TOB1, CD36, G6PC3, SRM, NOLC1, AHCY, PLAT, IL5, PDGFA, BAD, G6PD, SHH, XPC, PSMB8,
TCP1, TLR4, CD79A, PPARD, CES2, JUND, MCAM, DFFA
